Organism: Xenopus tropicalis
Source: Gene Ontology annotations
Aspect: molecular function
Evidence codes: IBA biological aspect of ancestor; IEA electronic annotation

Genes annotated directly (1):
- dut (deoxyuridine triphosphatase): enables, IEA; IBA

GO term: dUTP diphosphatase activity
Catalysis of the reaction: dUTP + H2O = dUMP + H+ + diphosphate.
Identifier: GO:0004170
Synonyms: dUTP pyrophosphatase activity
Parent terms: is a nucleoside triphosphate diphosphatase activity
